somatic recombination of immunoglobulin gene segments
Xenopus tropicalis, Gene Ontology annotations

The process in which immunoglobulin genes are formed through recombination of the germline genetic elements, as known as immunoglobulin gene segments, within a single locus.

Identifier: GO:0016447
Synonyms: somatic recombination of antibody gene segments
Parent terms: is a somatic diversification of immune receptors via germline recombination within a single locus; is a somatic diversification of immunoglobulins
Child terms with annotated genes: somatic recombination of immunoglobulin genes involved in immune response (4); immunoglobulin V(D)J recombination (3)
Aspect: biological process
Evidence codes: IBA biological aspect of ancestor

Genes annotated directly (1):
- msh3 (mutS homolog 3): involved in, IBA

Further genes annotated to more specific terms (7):
- prkdc (protein kinase, DNA-activated, catalytic subunit)
- lig4 (ligase IV, DNA, ATP-dependent)
- batf (basic leucine zipper transcription factor, ATF-like)
- xrcc4 (X-ray repair complementing defective repair in Chinese hamster cells 4)
- msh2 (mutS homolog 2)
- sanbr (SANT and BTB domain regulator of CSR)
- rnf168 (ring finger protein 168, E3 ubiquitin protein ligase)
